Set: MYCN mouse
Species: Mus musculus
Database: Enrichr library TRRUST Transcription Factors 2019
Set type: curated targets of a transcription factor
Resource: https://www.grnpedia.org/trrust/

Genes (9):
Acp5 Igfbp2 Ndrg1 Igfbp6 Nrgn Smad4 Ptdss1 Hdac2 Otx2
